# receptor signaling protein tyrosine kinase activator activity

Organism: Rattus norvegicus
Source: Gene Ontology annotations
Aspect: molecular function
Evidence codes: IBA biological aspect of ancestor; IEA electronic annotation; ISO sequence orthology; ISS sequence or structural similarity

Binds to and increases the activity of a receptor signaling protein tyrosine kinase.

Genes annotated directly (5):
- Alk (ALK receptor tyrosine kinase): enables, IEA; ISO
- Alkal1 (ALK and LTK ligand 1): enables, IEA; IBA; ISO
- Alkal2 (ALK and LTK ligand 2): enables, IEA; ISS; IBA; ISO
- Ccl5 (C-C motif chemokine ligand 5): enables, ISO
- Ltk (leukocyte receptor tyrosine kinase): enables, IEA; ISO

Identifier: GO:0030298
Synonyms: receptor signalling protein tyrosine kinase activator activity
Parent terms: is a protein tyrosine kinase activator activity
